Set: PMC9842679-41421 2022 490 MOESM6 ESM.xlsx-Neuronal Up-Gene
Species: Homo sapiens
Database: Enrichr library Rummagene signatures
Study: PMC9842679
Set type: gene sets mined from supplementary tables of open-access papers
Resource: https://rummagene.com/

Labelled up (843):
TCHP, FXR1, MAML3, MICU3, KIRREL1, NRIP1, PKN2, ANTXR2, CREBZF, PTPRZ1, RAD51B, ART3, HNRNPU, PPP1R9A, ST3GAL6, ARNT, DST, MAP3K13, VIM, COL1A1, NAPEPLD, PKD2, PTN, TMEM176B, VPS13C,
TRPS1, LRRC4C, ZNF462, ATF7IP, NME2, ADGRL2, COL5A2, CWC27, TXNIP, CIT, PRKD3, RGMB, MSH3, GNG12, PSPC1, AOPEP, USP45, DCUN1D4, SEPTIN7, MAML2, RXRG, METTL25, MGAT4C, KIRREL3, ALDH1A1,
AGTPBP1, SSBP2, NEURL1, CD44, TET2, ANKRD10, ZBTB37, OAF, MEF2C, KIAA1755, PSMB7, L1CAM, CCL28, HECTD2, MAP1B, KLHL29, GPC6, CBR4, CASD1, CYSTM1, SYT2, SEMA3B, CDCA7L, SPARC, GRID2,
PPFIBP1, NME1-NME2, CADM1, GNAS, GRIK3, HIVEP2, LEMD3, SH3YL1, CDH19, PLXNA4, DNM3, EXT1, MACROD2, FAR1, MYO5A, NFIX, SAXO6, ACTA1, PPA2, SPIN1, WASHC4, PUM3, AHI1, FTH1, CNTN4,
BTN2A1, ARNT2, BCAP29, RAB23, RAD50, PRMT2, TRIM13, ALMS1, PAG1, PCDH9, ARL6IP5, CCSER2, FTL, PMP22, GBP1, RDX, RAP1A, CRBN, ADD3, ERCC6L2, RBM26, EXOSC10, SMYD3, XPO7, FLRT2,
SPTBN1, GMCL2, ZMYND11, MED14, PCGF5, WDR27, HYCC1, DYNC2H1, FSTL1, DYM, LRMDA, LIMA1, XKR6, COL3A1, ARB2A, USP6NL, EXOC6B, TBCK, GAS2L3, HNRNPR, EDA, ITGA6, CNPY2, N4BP1, SLIT2,
SUCLA2, BTG1, MBD5, ETV6, PDXDC2P, MAGI3, EEA1, ZMAT1, RNF13, SCCPDH, HNRNPA3, HNRNPA2B1, CEP170, YWHAZ, MBOAT2, PXDN, CFAP44, ARFIP1, IL1RAPL1, FBXL5, WDFY2, NOTCH2, SECISBP2L, PPP1R12A, MAP3K4,
SEMA6D, BRWD1, SELENOW, SNX14, APC, EMP2, SMAD5, SNX13, RBM12B, RAB6C, CNN3, CEP44, DICER1, ARHGEF7, SLC30A7, PDE5A, SOX10, TYW1B, CYP46A1, GULP1, LONP2, BBS9, MPZ, PFDN1, MPDZ,
POU2F1, MYO9A, ANTXR1, GPSM2, FAM135A, SLAIN2, NOX4, COG6, BLTP1, S100B, EPHB4, DKK3, HERPUD2, ZDHHC17, RPS17, ZNF654, STK32A, BCL2L14, NR6A1, MAN1A2, ATRX, NCOR2, ATG10, CEP162, BICD1,
COG5, DDX5, STXBP3, LRRC7, SLC38A9, DIXDC1, SRA1, SNCA, LRRC28, PWWP2A, CWF19L2, EPB41L2, CD81, YWHAB, CDC73, SRSF11, ADK, ADAM23, HNRNPDL, CPEB2, PYHIN1, RPL12, COX18, DNAJC9, USP24,
CTNNB1, LTBP4, THBS2, ATP2B1, PSAP, GAS7, ELP4, TRAM2, ADAMTS9, AFAP1L2, CCDC66, NTN4, BRWD3, CRY2, NME7, TCF4, PDE10A, TENM3, PPP4R3B, SHPRH, MFN1, SORCS1, UBAC2, IGFBP7, SKAP2,
TMOD2, NCOA7, SLC35D4, AKAP7, HSPD1, NSF, BTD, PER3, NFIB, LUC7L2, SPATA22, HMGCR, SLC35F5, NECTIN3, EIF1, PHF20L1, NPTN, AHR, CYP27A1, IER3, GPD2, CPQ, AUTS2, DDX3X, LRRK2,
APP, AGPAT1, MIER1, C1GALT1, MAN2A1, MMP14, ABI1, TMEM59, ARHGAP15, DOCK7, ARHGEF11, TLK1, NRXN3, YIPF5, CHST9, PRKCE, TOX, RFX7, TCF7L1, LMO4, NME2P1, RFC1, SESN3, GBP2, GRIN2B,
ARHGAP42, LRBA, CHL1, DUSP16, GPCPD1, RPS23, RARRES1, TUBGCP3, KLHL20, SON, SMAD4, COL28A1, MVB12B, TTLL7, ITM2B, TM9SF2, S100A4, TASP1, NPAS3, RBMS1, RAB3GAP2, RASGEF1C, NTM, UBA52, MAGI2,
CEMIP, PRKACB, AK5, KCND3, PRSS23, CYB5R4, EID1, STIM1, ZFYVE9, HSPA8, ADSS2, TNKS, RGS9, DISC1, RNF169, EIF1B, LRRC37B, DNAJB14, MYL6, NHS, ARHGAP12, TM9SF3, RASA1, ASPA, RFX3,
SPATA6, SCAF11, DDHD2, GCFC2, RANBP9, LRRC37A2, MYL2, KLHL13, RBAK, BAZ2B, CCDC91, ITFG1, B4GALT6, EMP1, MFF, PARP14, PHF10, CLU, MOXD1, RPL9, LMBRD1, DUSP6, COMMD3-BMI1, DNAAF11, GRIK2,
ANXA5, MTMR9, COL8A1, CA13, RPS15, CDKAL1, NRN1, ABCB7, ATP11B, IFITM3, SHROOM4, ALCAM, PON2, RAPGEF2, S100A6, EHBP1, PCSK5, GTF2A1, ARHGEF10, SEMA3C, PLA2G4A, GLIS3, CCDC7, CSMD2, GPHN,
HMBOX1, SERPING1, SCARB2, ENDOD1, PPP2R2B, ITGA1, CD59, EPHA7, MPPED2, APLP2, RIGI, GNG2, B2M, SKIL, PDE4D, GALK2, TIMP3, DAB1, CNKSR3, TSPAN11, RASGEF1A, ALDH1A3, MTHFD1L, ZBTB20, CDK18,
FPGT, SMARCAD1, NCAM2, SLC35F1, BMF, FBN1, TRPM3, MICALL2, ZNF280D, RFC3, TTC21B, RYBP, MAP4K5, AFAP1, SUPT20H, MARCKS, TVP23C-CDRT4, ITGAV, LRPPRC, IRS1, WLS, DMTF1, MAPRE2, YIPF3, SCFD1,
CD46, ST6GAL1, CEP85L, SPRED1, LRRC37A3, RALGPS2, XKR4, PDSS1, NFE2L2, NID2, LRP1B, CST3, SUPT3H, SCFD2, S100A10, NR3C2, SENP7, CMSS1, NKAIN3, PDE8A, GSK3B, NRP1, RDH14, RUNX1, CHSY3,
LSAMP, ADGRG6, NAV2, FAM135B, ZNF706, GLS, PIAS2, KATNAL1, CGGBP1, TANK, ZEB1, FUT8, TSC22D2, PRRX1, LRRC37A, ARHGAP24, USP25, TSHZ3, SERINC1, PLEKHG1, EI24, DNAJC13, RPL11, PIEZO2, ABI2,
SERINC3, FRMD6, PGM5, METTL15, PRPF40A, EFHC1, ANGPT2, GALNT18, CADM2, SHOC2, KCNH8, SEM1, EPB41L5, ZNF638, DHX29, MTFR1, OXR1, PRIM2, ICE1, SASH1, ZSWIM6, PHLDB2, ADGRA2, IFITM2, ASCC3,
NR1D2, OSBPL8, ATP13A3, NDUFS4, SYNE1, NR3C1, RERG, RAVER2, BACH1, MAPK8, PDXDC1, ROCK1, MAGED1, BCHE, COL6A1, OPCML, RPL13A, CCDC14, IFIT2, APOC2, CALU, CCDC171, EPC2, CRYAB, TUBA1B,
RNF19A, ABCA8, ARPC1B, LLPH, COMMD10, ATF6, VGLL3, POLR2L, YWHAH, RNMT, DOK6, NKAIN2, HEXIM1, POLR2F, EVC, CAAP1, HMCN1, SFPQ, ARMCX4, AKAP6, CREB5, ZMYM2, RALYL, ATP8B1, P3H2,
RPS3A, SHOC1, SNTB1, PIGH, PTTG1IP, IL1RAPL2, ZNF407, SEPTIN10, QTMAN, BICC1, RNF111, MORF4L1, CBX5, INSC, RANBP2, EMC3, LCORL, HS3ST5, TRAM1, BTN2A2, EWSR1, SAMD12, APOOL, PUDP, ZDHHC21,
TMEM71, ARHGAP32, NUDT13, ATG2B, DLG1, SUMF1, SRSF5, FLOT1, PTPRE, LRRTM4, DSE, XRN2, KIAA0825, COBL, GMCL1, KHDRBS3, SCARA3, ARHGEF12, PAXBP1, LYPLAL1, EDNRB, ZNRF2, CDK5RAP2, SOX6, TANC1,
PHF14, DOCK5, CYRIA, NEK1, ANKRD50, MLLT3, GPR155, LIMCH1, ADAM19, EGFLAM, METTL15P1, BTN2A3P, PDE1C, ABHD14A, POLK, RCOR3, RNF180, TOP1, MEGF9, FILIP1L, CCDC146, EEFSEC, CNTFR, MAP3K1, ABCA1,
RELN, HNRNPK, ASTN2, SRSF1, ITGA9, TPST1, CELSR2, PPP3CA, NAALADL2, PKP4, ITGB1BP1, TASOR2, CA3, GSTK1, CDKN1C, ITPK1, NUMB, HS3ST3A1, PLP1, DCBLD2, UBE2E3, HSPA12A, ACSS3, SMAD2, COPA,
ARHGEF6, DIPK1A, COL18A1, HIBCH, ZNF804B, UTRN, OPHN1, SSPN, TMEM266, PHF3, OPA1, PEBP1, RAB6A, SS18, UBASH3B, CENPC, CNOT2, ZRANB2, DZIP1, TGFBR2, EXOC1, C2CD5, CDK6, SLC16A4, ZNF521,
AP1S2, DMXL1, STK32B, COL1A2, SHC4, CHD9, ANKAR, SLC35A1, NAA15, ERBB3, ATF2, MEGF10, TNS3, ADGRB3, CAPN7, CD63, FBXW2, COL15A1, VPS13B, MTREX, ZEB2, PTMA, PDE3B, NSD3, MATN2,
ME3, CDH2, PAPPA, KCTD9, OGT, PTPN14, IGF2R, PHIP, IGSF11, PRKD1, RELCH, PDZD8, FBXL4, SF1, ETS1, TMEM35B, GCC2, TYW1, RNF130, LAMA4, OTOGL, TVP23C, CDK14, URI1, IGFBP4,
GBP3, TVP23B, BCL9, ITPRID2, CPSF6, SCN9A, LRP6, XYLT1, PPIL4, ANKS1B, ALG14, SGCE, CD2AP, BMPR1B, BMI1, PIGN, PJA2, CTNND2, FRMD5, TFAP2A, RSRC1, NFE2L3, TRIM44, KCNS3, WDPCP,
TRHDE, RPL37A, L3HYPDH, SPPL2A, GINS3, RBMX, IRF2BP2, MNDA, SCRN3, PLCE1, TENM4, GFRA2, KCNMA1, WASL, ZBTB44, IL15, PCMTD2, JAKMIP2, PRNP, IMMP2L, PRP4K, PARG, HIVEP1, PLXDC2, SIPA1L2,
ETNK1, PCSK2, SH3PXD2A, NBEA, SCLT1, PBX3, CAMSAP2, RPL37AP8, NRG3, MED27, PRICKLE2, GLI3, TUBA1A, SLC25A13, ST6GALNAC5, CADPS2, RAB6D, HSD17B12
